KLF7 (KLF transcription factor 7)
Homo sapiens, ChEA3 tissue library, skin

Content: genes co-expressed with the factor in samples of this tissue

Co-expressed genes (299):
LAMC2 CPD ITGA6 ATP5MC1P6 RASSF6 DSG2 GALNT3 MCL1 MICAL2 AREG ETS1 EGFR PCDHAC2 CAMSAP2 PAX9 UNGP3 PTP4A1 ERRFI1 NLRP3P1 SLC38A1 BMAL2 ITGA3 GCLC VEGFA SEMA3C
ZFP36L1 FAR1 EDARADD PTPRK JAG1 LUZP1 SEL1L3 PMEPA1 BNC1 SPDEF LAMB3 RP11-250H24.2 CDCP1 ADAM9 SCD B3GNT5 CXCL2 SLC4A7 CDH26 TP63 MYO1B NET1 BAIAP2L1 KRT19 LRRC8C
PLXNA2 MET SLFN5 XPOT AC013268.3 ARHGAP21 CAV2 TNFRSF21 YAP1 RP11-456N14.6 NCKAP1 SLC38A2 AP1S3 PHEX F3 PKP2 FERMT1 ITGA2 DST ITGB4 KCNQ1 OR5BK1P DOK7 ARB2BP IL1A
TIPARP BHLHE40 AP2B1 VAV2 TES RNF128 IRS1 ATP2A2 RP11-666O2.4 FLNB EHF NDRG1 MAPK6 CCNG2 UPP1 MT-ND5 SMURF1 NRG1 COL4A6 ZNF185 UBE2H GSK3B AJUBA PROSER2 CELSR1
PPP4R4 LAMA3 MTSS1 FGD6 ENTPD3 CAPRIN2 MARK1 AMIGO2 ACTR2 PLS1 LDLR KLF6 RBBP8 ITGB6 CEACAM6 TGFA CDH3 CORO2A LRRC8A PTBP3 SEMA4B MEAK7 ANXA3 COL7A1 MAP3K9
GALNT5 IER3 PPP4R1 ZXDB CRYBG1 GPR39 ADAM17 KDM1B RP13-672B3.5 MYOF RAD51AP2 CMTM4 HIVEP1 DDIT4 RUNX1 AL022345.7 LPAR3 RBMS2 C22orf23 STK17A IQGAP1 NKX2-1 FAM120A TNFRSF10A ASNS
SLC2A9 ST6GALNAC1 NIBAN1 MST1R THEMIS3P RNF145 TSLP PITPNM3 ERMP1 E2F7 B4GALT1 YWHAG PTHLH SPATA19 EPHA2 ODC1 DMRTA2 GFPT1 HBEGF MYO5C C11orf42 NPC1 SERTAD2 PTGS2 CAPN2
TMEM61 SLC25A36P1 TOP1 CDS1 CLDN12 SPIRE1 XPR1 RPS20P31 PHLDA1 LINC03040 AC093162.5 NKX2-8 TCEA1 CEBPG LRRFIP1 EYA2 OR2C3 SIPA1L1 EFNB1 ESRP1 ARHGEF28 OSMR KLHL5 TAS2R6P KCMF1
DUSP7 BPIFA2 SYBU SOWAHC TANC2 NUTF2P5 MTAPP2 GJB2 BCAR3 CERS6 SMAD7 STK39 RP11-613F22.6 ATP2C2 RCOR1 SPX TNFRSF10B CHCHD3P2 TRIM25 KLK4 RP11-136F16.2 AC005077.14 STARD4 COL17A1 IL4R
RP11-49I11.3 HES1 PTGFRN OTUD4 IL1RAP RP11-17P16.2 HIVEP2 SLITRK6 SSH1 ITGB1 AFF4 P2RY2 AHNAK2 TRIB3 ASB1 KHNYN B3GNT3 PPP3R1 AC112229.1 HSP90B1 GARS1 TMOD3 ERN1 FMNL2 ACSL3
FZD6 WASF2 TMC7 PTPN11 NAGS NFKB1 RNF6 CLSTN1 SLC9A1 USP43 YWHAZ BCL9L FGFBP1 ZNF217 WASL NFKBIZ RPS6KA1 FOXA1 RP6-191P20.3 ERO1A BMPR1AP1 SLC7A5 RAG1 DMRT2 ACSL4
RASSF9 ALCAM SEMA3F RC3H2 TBC1D2 RIOK3 HIF1A ZBTB45P2 TUBB3P2 YME1L1 S100A14 KCNJ5 MTCYBP21 RPEP6 LRP11 SPRED2 TBL1Y LNX2 KRT87P PROSER1 SLC7A11 MISP OCIAD2 ASAP2
